microRNA set: NRDE2
Species: Homo sapiens
Database: miEAA, NPInter mature

microRNAs (4):
hsa-miR-22-3p hsa-miR-494-3p hsa-miR-149-3p hsa-miR-493-3p
